# Tbx5 (T-box 5)

Organism: Mus musculus
Source: DoRothEA, low-confidence levels D and E
Confidence scale: A (highest, curated) to E (lowest, predicted from motifs or co-expression)

Confidence E, positive mode of regulation (457):
4932415D10Rik Aadacl3 Abcc1 Abhd3 Abr Acer2 Actl9 Adgre5 Adrb1 Adtrp Afap1 AI467606 Aldh4a1 Ankle1 Ankrd1 Ankrd28 Anks3 Ap1b1 Apba3 Apbb1 Apobec1 Arhgap17 Arhgap45 Arhgef10l Asxl2
Atp2a1 Atp5if1 Atraid Banf2 BC017158 Bcl2l13 Bcr Bdnf Bicdl2 Bmp10 Bmp2 Bmp5 Borcs8 Brd10 Brd4 C1ql3 C1qtnf7 Cacna2d4 Cacnb2 Calml3 Camsap3 Cars1 Castor1 Ccdc154 Ccdc27
Ccdc73 Ccm2l Cdh18 Cela3a Cela3b Cep192 Cep20 Cep85 Cep89 Ces1b Ces1c Ces1d Ces1g Ces1h Cfap298 Cfap74 Cgref1 Chchd10 Chd5 Chek2 Chid1 Chst12 Cib3 Cidec Clec4a1
Clec4g Cln3 Cnot10 Col28a1 Comp Comt Cpz Crnkl1 Csrp3 Ctns Cyp4a10 Cyp4a30b Cyp4a31 Cyp4a32 Cyth3 Daglb Dand5 Dapk3 Dclre1c Dctn6 Ddx39a Decr2 Defb30 Dennd5b Depdc5
Dgcr2 Dhrs7b Dmgdh Dnmt1 Dnmt3b Dnmt3c Dock8 Dsc1 Dsg1a Dsg1b Dsg1c Dvl2 Ears2 Eddm3b Eif2ak1 Eipr1 Elfn1 Emc1 Enpep Entrep2 Epha7 Epn2 Eqtn Eral1 Erc1
Eva1c Evi2a Exosc10 Fam131c Fastkd5 Fbxo42 Fgr Fhip2b Flt1 Focad Foxa2 Foxf2 Frmd4a Frmd5 Fscn1 Gata4 Ggct Gja5 Glis2 Glod4 Gpd1l Gpr143 Gpr33 Gprc5a Gpsm3
Greb1 Grin3b Grip2 Grm7 Grpr Gstt2 Gzmm H2-Eb2 H2bc14 Hadha Hadhb Hapln1 Herc2 Hivep1 Hnrnpc Hoxa3 Hp1bp3 Hpcal1 Hps4 Hrh1 Hsh2d Iapp Idh3b Idua Ift140
Igf2 Ipo7 Itga8 Itga9 Jagn1 Kank1 Kank2 Kcnj11 Kcnq1 Kctd13 Kdm1b Kdm4c Kif13a Kif13b Kif17 Kif1b Kpna6 Ksr1 Lag3 Ldaf1 Ldb2 Ldhc Ldlr Letm1 Lmnb2
Lpar5 Lsm2 Lta Luc7l Ly6g6c Lzts1 Mal Mansc4 Masp1 Masp2 Med15 Mical2 Mical3 Micall2 Mier2 Mill1 Mill2 Misp Mprip Mri1 Mrtfb Msgn1 Mtcl1 Mtmr14 Mtmr3
Mtpap Mttp Mybpc3 Myh6 Myl4 Myl7 Mylk2 Mylpf Myo15a Myocd Myom3 Myzap N4bp2l2 Naa60 Nav2 Ncbp3 Ncor1 Neurl4 Nfatc2ip Nfatc4 Nherf2 Nipa2 Nipal3 Nkx2-5 Nmrk2
Nmt2 Nol7 Nppa Npw Nsd2 Nsun2 Nt5dc2 Nucb2 Olah Onecut3 Or10a2 Or10a5 Or10h1 Or10h1b Or10h5 Or2c1 Or52e8 Or52e8b Or7e173 Or7e174 Or7e175 Or7e176 Or7e177 Osbpl10 Osbpl1a
Otoa Otog Otud3 Pax6 Pcsk4 Pdcd6 Pdlim2 Pdlim3 Pdss1 Pdzd2 Pex14 Pla2g5 Plb1 Plcb4 Pld6 Plk5 Pnp Pnp2 Pnpla2 Poln Pparg Ppargc1a Ppil2 Prag1 Prdm6
Prkar1b Prkar2b Prkcsh Prkg2 Prm3 Prr36 Prss51 Prtn3 R3hdm4 Rab11fip4 Rab3d Radil Rangrf Rassf2 Rcan3 Rgs12 Ripor2 Rnase6 Rnf138 Rnf138rt1 Rnf151 Rpl32 Rrm1 Rtbdn Sall2
Samd11 Sarm1 Sat2 Scara5 Scimp Sec14l5 Selenom Serpinb6a Serpinb6b Serpinb6c Serpinb6d Serpinb6e Serpinf2 Sez6 Sftpb Sgsm2 Sh3bp5 Sinhcaf Sirt3 Slc17a2 Slc23a2 Slc25a22 Slc25a33 Slc25a51 Slc2a5
Slc30a3 Slc35e2 Slc46a1 Slc7a1 Smarca4 Smim22 Smim24 Smpd1 Smtnl2 Snx10 Spata13 Spata21 Spire1 Srebf1 Sugp2 Syt9 Szrd1 Tada3 Taf4b Taok1 Taok2 Tbc1d14 Tbx4 Tceanc Tcf21
Tcf3 Tcn2 Tecrl Tgfbr3l Thoc5 Thop1 Thtpa Thumpd1 Tiam1 Tinf2 Tjp3 Tm4sf5 Tm6sf2 Tmc2 Tmc7 Tmem129 Tmem184a Tmem219 Tmem236 Tmem40 Tmem80 Tmprss9 Tmtc1 Tnfrsf13b Tnfrsf17
Tnfrsf19 Tnfrsf8 Tnfrsf9 Tnn Tnni3 Tnnt2 Tnrc18 Topors Tpst2 Trim34a Trim34b Trim63 Trip10 Trpv2 Ttll3 Tusc3 Txnrd2 Ubox5 Umod Upb1 Upf1 Uqcrc2 Use1 Ushbp1 Usp18
Utp6 Vamp1 Vars2 Vgll4 Vmac Vpreb1a Vpreb1b Vps13d Vstm4 Wdr35 Wdr37 Wdtc1 Whr1 Wnt2 Wrap53 Wrn Xkr8 Xlr5a Xlr5b Xlr5c Zar1l Zbtb8a Zc3h7a Zcchc4 Zfp266
Zfp317 Zfp385b Zfp57 Zg16 Zmym2 Zrsr2-ps1 Zscan10
